Organism: Gallus gallus
Source: miEAA, miRBase Pubmed precursor

microRNAs (301):
gga-mir-101-1, gga-mir-101-2, gga-mir-10a, gga-mir-122b, gga-mir-124a, gga-mir-130c, gga-mir-1329, gga-mir-1354, gga-mir-135b, gga-mir-1397, gga-mir-1416, gga-mir-1451, gga-mir-1452, gga-mir-1456, gga-mir-1467-1, gga-mir-1467-2, gga-mir-146c, gga-mir-1550, gga-mir-1551, gga-mir-1552, gga-mir-1553, gga-mir-1554, gga-mir-1555, gga-mir-1556, gga-mir-1557,
gga-mir-1558, gga-mir-1559, gga-mir-1560, gga-mir-1561, gga-mir-1562, gga-mir-1563, gga-mir-1564, gga-mir-1565, gga-mir-1567, gga-mir-1568, gga-mir-1569, gga-mir-1570, gga-mir-1571, gga-mir-1572, gga-mir-1573, gga-mir-1574, gga-mir-1575, gga-mir-1576, gga-mir-1577, gga-mir-1578, gga-mir-1579, gga-mir-1580, gga-mir-1581, gga-mir-1582, gga-mir-1583,
gga-mir-1584, gga-mir-1585, gga-mir-1586, gga-mir-1587, gga-mir-1588, gga-mir-1589, gga-mir-1590, gga-mir-1591, gga-mir-1592, gga-mir-1593, gga-mir-1594, gga-mir-1595, gga-mir-1596, gga-mir-1597, gga-mir-1598, gga-mir-1599, gga-mir-15c, gga-mir-1600, gga-mir-1601, gga-mir-1602, gga-mir-1603, gga-mir-1604, gga-mir-1605, gga-mir-1606, gga-mir-1607,
gga-mir-1608, gga-mir-1609, gga-mir-1610, gga-mir-1611, gga-mir-1612, gga-mir-1613, gga-mir-1614, gga-mir-1615, gga-mir-1616, gga-mir-1617, gga-mir-1618, gga-mir-1619, gga-mir-1620, gga-mir-1621, gga-mir-1622, gga-mir-1623, gga-mir-1624, gga-mir-1625, gga-mir-1626, gga-mir-1627, gga-mir-1628, gga-mir-1629, gga-mir-1630, gga-mir-1631, gga-mir-1632,
gga-mir-1633, gga-mir-1634-1, gga-mir-1634-2, gga-mir-1635, gga-mir-1636, gga-mir-1637, gga-mir-1638, gga-mir-1639, gga-mir-1640, gga-mir-1641, gga-mir-1642, gga-mir-1643, gga-mir-1644, gga-mir-1645, gga-mir-1646, gga-mir-1647, gga-mir-1648, gga-mir-1649, gga-mir-1650, gga-mir-1651, gga-mir-1652, gga-mir-1653, gga-mir-1654, gga-mir-1655, gga-mir-1656,
gga-mir-1657, gga-mir-1658, gga-mir-1659, gga-mir-1660, gga-mir-1661, gga-mir-1662, gga-mir-1663, gga-mir-1664, gga-mir-1665, gga-mir-1666, gga-mir-1667, gga-mir-1668, gga-mir-1669, gga-mir-1670, gga-mir-1671, gga-mir-1672, gga-mir-1673, gga-mir-1674, gga-mir-1675, gga-mir-1676, gga-mir-1677, gga-mir-1678, gga-mir-1679, gga-mir-1680, gga-mir-1681,
gga-mir-1682, gga-mir-1683, gga-mir-1684a, gga-mir-1685, gga-mir-1686, gga-mir-1687, gga-mir-1688, gga-mir-1689, gga-mir-1690, gga-mir-1691, gga-mir-1692, gga-mir-1693, gga-mir-1694, gga-mir-1695, gga-mir-1696, gga-mir-1697, gga-mir-1698-1, gga-mir-1698-2, gga-mir-1699, gga-mir-16c, gga-mir-1700, gga-mir-1701, gga-mir-1702, gga-mir-1703, gga-mir-1704,
gga-mir-1705, gga-mir-1706, gga-mir-1707, gga-mir-1708, gga-mir-1709, gga-mir-1710, gga-mir-1711, gga-mir-1712, gga-mir-1713, gga-mir-1714, gga-mir-1715, gga-mir-1716, gga-mir-1717, gga-mir-1718, gga-mir-1719, gga-mir-1720, gga-mir-1721, gga-mir-1722, gga-mir-1723, gga-mir-1724, gga-mir-1725, gga-mir-1726, gga-mir-1727, gga-mir-1728, gga-mir-1729,
gga-mir-1730, gga-mir-1731, gga-mir-1732-1, gga-mir-1732-2, gga-mir-1732-3, gga-mir-1733, gga-mir-1734, gga-mir-1735, gga-mir-1736, gga-mir-1737, gga-mir-1738, gga-mir-1739, gga-mir-1740, gga-mir-1741, gga-mir-1742, gga-mir-1743, gga-mir-1744, gga-mir-1745, gga-mir-1746, gga-mir-1747, gga-mir-1748, gga-mir-1749, gga-mir-1750, gga-mir-1751, gga-mir-1752,
gga-mir-1753, gga-mir-1754, gga-mir-1755, gga-mir-1756a, gga-mir-1756b, gga-mir-1757, gga-mir-1758, gga-mir-1759, gga-mir-1760, gga-mir-1761, gga-mir-1762, gga-mir-1763, gga-mir-1764, gga-mir-1765, gga-mir-1766, gga-mir-1767, gga-mir-1768, gga-mir-1769, gga-mir-1770, gga-mir-1771, gga-mir-1772, gga-mir-1773, gga-mir-1774, gga-mir-1775, gga-mir-1776,
gga-mir-1777, gga-mir-1778, gga-mir-1779, gga-mir-1780, gga-mir-1781, gga-mir-1782, gga-mir-1783, gga-mir-1784, gga-mir-1785, gga-mir-1786, gga-mir-1787, gga-mir-1788, gga-mir-1789, gga-mir-1790, gga-mir-1791, gga-mir-1792, gga-mir-1793, gga-mir-1794, gga-mir-1795, gga-mir-1796, gga-mir-1797, gga-mir-1798, gga-mir-1799, gga-mir-1800, gga-mir-1801,
gga-mir-1802, gga-mir-1803, gga-mir-1804, gga-mir-1805, gga-mir-1806, gga-mir-1807, gga-mir-1808, gga-mir-1809, gga-mir-1811, gga-mir-1812, gga-mir-1813-1, gga-mir-1813-2, gga-mir-1814, gga-mir-1815, gga-mir-1816, gga-mir-193a, gga-mir-199b, gga-mir-1c, gga-mir-22, gga-mir-301b, gga-mir-449b, gga-mir-449c, gga-mir-454, gga-mir-458a, gga-mir-460b,
gga-mir-551

microRNA set: 18469162
